GO term: L-glutamine binding
Species: Arabidopsis thaliana
Database: Gene Ontology annotations
Description: Binding to L-glutamine, 2,5-diamino-5-oxopentanoic acid.
Identifier: GO:0070406
Parent terms: is a amino acid binding; is a carboxylic acid binding; is a cation binding
Aspect: molecular function
Evidence codes: IDA direct assay

Genes annotated directly (1):
- AT5G13370 (Auxin-responsive GH3 family protein): enables, IDA PMID:29462792
